Organism: Homo sapiens
Source: Harmonizome dataset GO Biological Process Annotations 2025
Set type: biological process
Association: gene-biological process associations from curated gene annotations
Measurement: association by literature curation

Genes (7):
CHRNA4 DRD4 GLRA1 INSYN1 INSYN2A NLGN3 NPAS4

Set: inhibitory postsynaptic potential
Link: http://amigo.geneontology.org/amigo/term/GO:0060080
